Organism: Homo sapiens
Source: Harmonizome dataset GeneRIF Biological Term Annotations
Set type: biological term
Association: gene-biological term associations from literature-supported statements describing functions of genes
Measurement: association by literature curation

Genes (14):
APP CAV1 CD151 CD9 CFTR GAST HRAS ITGA3 ITGB1 KRAS MUC5AC PTGS2 SKA3 TERT

Gene list: laterally
